Organism: Homo sapiens
Source: Harmonizome dataset GO Molecular Function Annotations 2023
Set type: molecular function
Association: gene-molecular function associations from curated gene annotations
Measurement: association by literature curation

Genes (11):
GCSAM, GSN, LLGL1, LLGL2, MYL3, MYL4, SHROOM1, SHROOM4, STXBP5, STXBP5L, TRIOBP

Gene set: myosin II binding
Interacting selectively and non-covalently with a class II myosin, any member of the class of 'conventional' double-headed myosins that includes muscle myosin. (Gene Ontology, GO_0045159)
Link: http://amigo.geneontology.org/amigo/term/GO:0045159
